# irx-1 (Putative iroquois-class homeodomain protein irx-1)

Organism: Caenorhabditis elegans
Source: TransmiR v3, literature

Activated microRNAs (1):
- cel-mir-788: PMID 18794350
